Disease: mitochondrial complex IV deficiency nuclear type 19
Species: Saccharomyces cerevisiae S288C
Database: Alliance of Genome Resources disease annotations
Description: A COX deficiency, benign infantile mitochondrial myopathy that has material basis in homozygous mutation in the PET117 gene on chromosome 20p11.23.
Identifier: DOID:0070504
Synonyms: MC4DN19
Parent terms: is a autosomal recessive disease; is a COX deficiency, benign infantile mitochondrial myopathy
Evidence codes: IEA electronic annotation

Associated genes (1):
- PET117 (Pet117p): implicated via orthology, IEA based on PET117 (Hsa)
